# magnesium ion homeostasis

Organism: Arabidopsis thaliana
Source: Gene Ontology annotations
Aspect: biological process
Evidence codes: IEA electronic annotation; IMP mutant phenotype

Any process involved in the maintenance of an internal steady state of magnesium ions within an organism or cell.

Genes annotated directly (1):
- MGT10 (magnesium (Mg) transporter 10): acts upstream of or within, IMP PMID:28989088

Genes annotated directly: involved in, IEA (7):
AT2G14520 AT4G14240 AT1G47330 AT1G03270 AT4G14230 AT5G52790 AT4G33700

Identifier: GO:0010960
Parent terms: is a monoatomic cation homeostasis; is a inorganic ion homeostasis
